Disease: color blindness
Species: Mus musculus
Database: Alliance of Genome Resources disease annotations
Description: A blindness that is characterized by the inability or decreased ability to see color, or perceive color differences, under normal lighting conditions.
Identifier: DOID:13399
Synonyms: color vision defect; color vision defects; color vision deficiency; colour blindnes; colour blindness; colour vision deficiency
Parent terms: is a blindness
Child terms with annotated genes: blue color blindness (1); red-green color blindness (1); red color blindness (1); achromatopsia (7)
Evidence codes: IEA electronic annotation

Associated genes (5):
- Bdnf (brain derived neurotrophic factor): implicated via orthology, IEA based on BDNF (Hsa)
- Cnga3 (cyclic nucleotide gated channel alpha 3): implicated via orthology, IEA based on CNGA3 (Hsa)
- Cngb3 (cyclic nucleotide gated channel beta 3): implicated via orthology, IEA based on CNGB3 (Hsa)
- Gnat2 (G protein subunit alpha transducin 2): implicated via orthology, IEA based on GNAT2 (Hsa)
- Tyr (tyrosinase): implicated via orthology, IEA based on tyr (Dre)

Further genes annotated to more specific terms (5):
Pde6h, Opn1sw, Atf6, Pde6c, Opn1mw
